Sm-like protein family complex
Sus scrofa, Gene Ontology annotations

A protein complex containing members of the Like-Sm family of proteins, which includes both the Sm proteins and the Lsm proteins, and which generally form hexameric or heptameric ring structures which bind to RNA. While some of these ring complexes may form independently of RNA, many only form in association with their target RNA. In addition to Lsm-family proteins, many of these complexes contain additional protein members. Members of this family of complexes include the snRNPs which comprise the majority of the spliceosome. Others are involved in the 5' to 3' degradation pathways of mRNAs in the cytoplasm and of unspliced transcripts in the nucleus, as well as other diverse roles.

Identifier: GO:0120114
Parent terms: is a protein-containing complex
Child terms with annotated genes: small nuclear ribonucleoprotein complex (85); SMN complex (9); pICln-Sm protein complex (6); SMN-Gemin2 complex (1); SMN-Sm protein complex (16); Lsm2-8 complex (5); Lsm1-7-Pat1 complex (5)
Aspect: cellular component
Evidence codes: IBA biological aspect of ancestor

Genes annotated directly (1):
- GEMIN7 (gem nuclear organelle associated protein 7): part of, IBA

Further genes annotated to more specific terms (95):
- ZCRB1 (zinc finger CCHC-type and RNA binding motif containing 1)
- PDCD7 (programmed cell death 7)
- LSM2 (LSM2 homolog, U6 small nuclear RNA and mRNA degradation associated)
- SF3B5 (splicing factor 3b subunit 5)
- A0A286ZN96
- SF3B3 (splicing factor 3b subunit 3)
- DDX20 (DEAD-box helicase 20)
- PRPF40B (pre-mRNA processing factor 40 homolog B)
- ZMAT2 (zinc finger matrin-type 2)
- A0A287AJR4
- SF3A3 (splicing factor 3a subunit 3)
- GEMIN6 (gem nuclear organelle associated protein 6)
- PRPF39 (pre-mRNA processing factor 39)
- TXNL4A (thioredoxin like 4A)
- SF3A1 (splicing factor 3a subunit 1)
- SNRNP200 (small nuclear ribonucleoprotein U5 subunit 200)
- ZMAT5 (zinc finger matrin-type 5)
- SART3 (spliceosome associated factor 3, U4/U6 recycling protein)
- SNRPD1 (small nuclear ribonucleoprotein D1 polypeptide)
- PRPF6 (pre-mRNA processing factor 6)
- RBM42 (RNA binding motif protein 42)
- ZRSR2 (zinc finger CCCH-type, RNA binding motif and serine/arginine rich 2)
- GEMIN2 (gem nuclear organelle associated protein 2)
- A0A286ZN63
- SF3B6 (splicing factor 3b subunit 6)
- LOC100624586 (small nuclear ribonucleoprotein-associated protein B)
- STRAP (serine/threonine kinase receptor associated protein)
- PRPF3 (pre-mRNA processing factor 3)
- Sus scrofa (pig) U2 spliceosomal RNA (multiple genes)
- FMR1 (Fragile X messenger ribonucleoprotein 1)
- USP39 (ubiquitin specific peptidase 39)
- SNRPG (small nuclear ribonucleoprotein polypeptide G)
- SF3A2 (splicing factor 3a subunit 2)
- LOC100738508 (thioredoxin-like protein 4B)
- SART1 (spliceosome associated factor 1, recruiter of U4/U6.U5 tri-snRNP)
- LSM10 (LSM10, U7 small nuclear RNA associated)
- SNRNP35 (small nuclear ribonucleoprotein U11/U12 subunit 35)
- LSM4 (LSM4 homolog, U6 small nuclear RNA and mRNA degradation associated)
- HTATSF1 (HIV-1 Tat specific factor 1)
- SNRPB2 (small nuclear ribonucleoprotein polypeptide B2)
- SF3B2 (splicing factor 3b subunit 2)
- LSM8 (LSM8 homolog, U6 small nuclear RNA associated)
- ARFGEF1 (ADP ribosylation factor guanine nucleotide exchange factor 1)
- RNPC3 (RNA binding region (RNP1, RRM) containing 3)
- SNU13 (small nuclear ribonucleoprotein 13)
- AAR2 (AAR2 splicing factor)
- SNRNP48 (small nuclear ribonucleoprotein U11/U12 subunit 48)
- A0A287BAW7
- SNRPN (small nuclear ribonucleoprotein polypeptide N)
- LSM3 (LSM3 homolog, U6 small nuclear RNA and mRNA degradation associated)
- A0A287B019
- SNRPC (small nuclear ribonucleoprotein polypeptide C)
- LARP7 (La ribonucleoprotein 7, transcriptional regulator)
- GEMIN4 (gem nuclear organelle associated protein 4)
- CD2BP2 (CD2 cytoplasmic tail binding protein 2)
- SNRNP27 (small nuclear ribonucleoprotein U4/U6.U5 subunit 27)
- SNRPD2 (small nuclear ribonucleoprotein D2 polypeptide)
- HEXIM1 (HEXIM P-TEFb complex subunit 1)
- SNRPF (small nuclear ribonucleoprotein polypeptide F)
- GEMIN8 (gem nuclear organelle associated protein 8)
- SLU7 (SLU7 homolog, splicing factor)
- U2SURP (U2 snRNP associated SURP domain containing)
- GEMIN5 (gem nuclear organelle associated protein 5)
- SNRPA (small nuclear ribonucleoprotein polypeptide A)
- RBMX2 (RNA binding motif protein X-linked 2)
- SNRNP70 (small nuclear ribonucleoprotein U1 subunit 70)
- LUC7L2 (LUC7 like 2, pre-mRNA splicing factor)
- SF3B1 (splicing factor 3b subunit 1)
- A0A8W4FMA1
- SNRPD3 (small nuclear ribonucleoprotein D3 polypeptide)
- A0A287AVU1
- LSM7 (LSM7 homolog, U6 small nuclear RNA and mRNA degradation associated)
- PRPF4 (pre-mRNA splicing tri-snRNP complex factor PRPF4)
- SNRNP40 (small nuclear ribonucleoprotein U5 subunit 40)
- PRPF18 (pre-mRNA processing factor 18)
- LSM1 (LSM1 homolog, mRNA degradation associated)
- EFTUD2 (elongation factor Tu GTP binding domain containing 2)
- LSM5 (LSM5 homolog, U6 small nuclear RNA and mRNA degradation associated)
- CLNS1A (chloride nucleotide-sensitive channel 1A)
- Sus scrofa (pig) U4 spliceosomal RNA (ENSSSCG00000044578.1, ENSSSCG00030019557.1, ENSSSCG00045021534.1, ENSSSCG00055015279.1)
- CEP97 (centrosomal protein 97)
- LOC100620274 (U5 small nuclear ribonucleoprotein TSSC4)
- LUC7L3 (LUC7 like 3 pre-mRNA splicing factor)
- Sus scrofa (pig) U1 spliceosomal RNA (multiple genes)
- SNRPE (small nuclear ribonucleoprotein polypeptide E)
- SNRPA1 (small nuclear ribonucleoprotein polypeptide A')
- PRPF31 (pre-mRNA processing factor 31)
- LUC7L (LUC7 like)
- SF3B4 (splicing factor 3b subunit 4)
- A0A8W4F6S3
- DDX23 (DEAD-box helicase 23)
- PRPF8 (pre-mRNA processing factor 8)
- PHF5A (PHD finger protein 5A)
- A0A287AZB7
- LSM11 (LSM11, U7 small nuclear RNA associated)
